Organism: Homo sapiens
Source: DGIdb

Targets (7):
- PLA2G2E (phospholipase A2 group IIE): inhibitor; GuideToPharmacology
- PLA2G5 (phospholipase A2 group V): inhibitor; GuideToPharmacology
- PLA2G2D (phospholipase A2 group IID): inhibitor; GuideToPharmacology
- PLA2G1B (phospholipase A2 group IB): inhibitor; GuideToPharmacology
- PLA2G10 (phospholipase A2 group X): inhibitor; GuideToPharmacology
- PLA2G2F (phospholipase A2 group IIF): inhibitor; GuideToPharmacology
- PLA2G2A (phospholipase A2 group IIA): inhibitor; GuideToPharmacology

Compound: COMPOUND 12E [PMID: 18605714]
